Relations of Homo sapiens CRYGC in MSigDB transcription factor motif sets, through Pathway Commons

CRYGC has its expression controlled by HNF4A; PITX2.